# ZNF443 (zinc finger protein 443)

Organism: Homo sapiens
Source: ChEA3 tissue library, innate immunity
Content: genes co-expressed with the factor in samples of this tissue

Co-expressed genes (300):
COG5, DRC2, ZNF799, RP11-697E2.9, ZNF41, AC114776.1, RP11-366M4.11, PGPEP1L, CCNJP2, MRM2, RPS4XP16, PKMP3, RPS4XP15, RP11-404K5.1, GINS1, GPR142, RP11-509P12.1, RPL34P1, CYCSP38, RP1-138B7.4, CAVIN2, ATP6V1G1P6, RPL31P7, RP11-51L5.3, RP1-19N1.1,
CYCSP1, RP11-758G22.1, RP13-483F6.2, AC092106.2, AC092638.2, ADIPOR1P2, RP11-104C4.6, RP1-152L7.9, OR10G3, CYCSP48, METTL24, CTD-2301A4.1, CH17-39B16.2, RP11-497J7.2, RP11-493E3.1, FCF1P5, RP11-133L14.2, RP1-128O3.5, RP11-613G13.1, RP11-165H4.2, RP11-118D22.3, RP11-422P24.9, RPL22P11, NPM1P41, MTND4LP5,
RBBP7, TXNL1P1, CYCSP27, RMI1, RP11-696L21.2, SEPTIN12, ARF4P4, RP3-406A7.3, AC093698.1, AC096775.2, THNSL1, RP11-321C24.4, PPIAP25, SPAG11B, HNRNPA1P47, CTD-2267D19.4, PGAM1P12, AC005255.3, RP11-804H8.5, AC012066.1, RPS3AP50, ANKRD65, RP11-291L19.1, COX6B1P1, RP5-890O15.3,
RPL29P12, RPL30P7, DAZAP2P1, ENPP3, ACER1, GOLPH3L, RAP1BP3, ALOX15P2, ARMC1, ZNF680, PRIM2, XPNPEP2, PARPBP, RP11-264F23.1, LBR, NCAPD2, AC010878.3, IMMT, SPDYE20P, RP11-366L18.1, HNRNPA1P11, POLE3, RBBP5, CSE1L, GMPS,
IARS2, RPS2P52, TIMELESS, CD1C, RP1-95L4.3, SMC2, TUBA1B, NARS2, PRR29, NUP43, RPL35P4, MSH3, GAS2, SSX1, CLDN9, TTC13, CCDC47, VPS35, GSTCD, NLRP2, AC006014.8, RAP1GDS1, CTC-448F2.3, ARHGAP19-SLIT1, USP1,
POGK, ATAD2, TMEM221, AC114755.4, SPACA7, PPIAP29, FAM133CP, ADAMTS7P1, OR6M1, UBBP3, KBTBD3, HEATR5B, KNG1, BRI3BP, ECT2, CCT6A, DCLRE1A, AIRIM, VIRMA, CAND1, MTREX, AC005154.8, RP11-274B18.3, RP11-111F16.2, XPO1,
CYB5B, ARHGAP19, CFAP418, AURKA, HMGB1P35, RP11-402P6.15, MPHOSPH9, AC013439.4, SHCBP1, NEK2, CLPX, ZNF217, TRUB1, BUB1, MAD2L1, DNAJC12, FAM220CP, HERC2P10, NCAPG, NCAPG2, RBL1, ARMC2, AC005488.11, RP1-72A23.3, RP11-490K7.4,
USP10, PLPP6, VPS50, AC104076.2, RP11-43D4.2, EIF2B1, TRIM74, HMG20A, COPZ1, PBK, GMNN, TUBB, INCA1, WASH4P, RP11-599J14.2, SERPINB11, COPS3, VDAC3, KLHL8, ZBTB33, SBNO1, WDR41, NUP205, NNT, CENPE,
PPIAP30, CDCA2, SF3B3, DUXAP7, TPTE2P6, HMMR, ACTL6A, PPHLN1, PSMC1P2, TRDC, SACM1L, FANCB, COX11, ZNF721, ONECUT2, MRPL58, SIGLEC29P, DEPDC1, RRM1, MYNN, KIF2C, HSP90AB1, CDCA8, TOP2A, NOL11,
KCNMB2, TSR1, KIF11, SIGLEC28P, SLC25A3P2, RP11-678D18.1, CKAP2, ABHD10, FAM228A, PRMT6, ERLEC1P1, CENPF, KIFC1, NUP133, BRCA1, CTD-2561J22.2, XRCC6, CCT2, PRAC2, PRC1, DLGAP5, RPL6, KDM5A, KIF4A, MBTPS1,
ASPM, RPS19P1, MLEC, LDHB, ZNF551, RPL7P12, MCM4, NUF2, MBLAC2, TIGD4, C12orf75, CIP2A, SNRNP48, EEF1GP5, MTPN, XRCC5, STIL, PRKAG1, SLF1, HACD2, NUDT17, HNRNPA1P34, ZBTB14, UTP18, BAZ1B,
DHX9, NUP155, CACYBP, PPP1CC, DTL, MGAT3, GAPDHP64, SGO2, PARP1, MCCC1, SRPK1, C5orf34, RP11-140L24.3, HSPD1, IFITM5, GCSHP5, DCP2, RP11-109P14.8, NEK9, HMGN4, PRKRA, CEP55, HNRNPA1, KRTAP9-6, SSR1
